# SRY (sex determining region Y)

Organism: Homo sapiens
Source: ChEA3 tissue library, circulatory
Content: genes co-expressed with the factor in samples of this tissue

Co-expressed genes (300):
KPRP, RP11-1217F2.9, SNX18P27, RNASEH2CP1, CTD-2011G17.1, MAGEA13P, RP11-740C1.2, KRTAP13-2, USP9YP11, RP11-738O11.13, LCE1F, KRTAP1-1, RP11-864G5.8, SPRR2D, OR8B3, LCE2A, OR9R1P, RP11-432M8.13, OR8A1, KRTAP21-2, CCK, MS4A12, SPRR2F, KRTAP4-9, KRTAP4-7,
TGIF2LY, SOX3, MARK2P15, AK3P2, AMY1C, KRTAP19-1, SNRPCP15, CLDN17, IGLJCOR18, KNOP1P3, SPRR2A, OR4A16, KRT23, CEACAMP8, PLPPR5, OR8D1, SPANXN4, TENT5D, SPANXN1, RP11-116O11.2, CTD-3233P19.7, OR2L3, SPRR2E, ZPLD1, RP11-157E21.3,
FAM167A, SLC17A6, AC009237.17, AC009238.7, RPL6P5, PNLIPRP3, OR51B4, KCTD4, PI3, TECTB, NOL4, PSG11, RP11-529A4.4, NR1H4, AC016717.1, RP11-1J4.1, DIO2, VWC2L, ATP5F1AP1, OR51B5, EHF, TMPRSS11E, CYCSP19, HORMAD2, CTD-3244O18.5,
PPP4R3C, SNCB, TEX36, KRTAP4-8, PCDHAC1, NKAIN1P1, UGT2B26P, OR51AB1P, AC023347.2, MMP1, TMEM132D, RP11-351O2.2, LCE1E, GIMD1, FAM180A, OR7E163P, OR5B3, LCE2C, PSG7, XG, SPANXN2, ZNF804A, OR5B19P, RP11-294L11.1, KCNU1,
PCDHA12, SLC6A15, SLC35F3, VN2R9P, SSMEM1, IL22RA2, AC092580.1, TRBV12-3, SLC25A6P5, CTB-88F18.4, CTSLP4, AMELY, RBMY2QP, RP11-672F9.1, RP5-862K6.4, AC079448.1, CSAG1, CTC-447K7.1, CFHR2, RP11-19N8.3, THAP12P8, PSMA6P3, KRTAP2-3, USP17L3, RND3,
GSTA2, AC013444.1, TOP1P1, OR7E12P, PRSS21, FOXA2, CLCA1, RFPL4A, HAS2, C8A, ASIC5, DMRT2, CFAP95, C2orf69P1, CLK3P2, OR5B2, RAB3A, RP11-500G9.1, TTC39DP, TFPI2, CTC-429C10.7, OR51B8P, CDH10, NCEH1, SPOCK3,
AC009237.16, KRT18P54, RP11-77P16.1, CEACAMP9, RP11-374M1.10, NLRP10, RP11-535N6.2, HAPLN1, CTD-2555K7.3, ESM1, RP4-640E24.1, DAZ1, CRYZP2, VTCN1, NDUFA5P9, RP11-281P11.1, RGS8, MTCO2P30, MORC1, AGGF1P2, DLGAP1, HMGN1P18, CARTPT, OR5B21, ODC1,
PARP1P2, ELOCP28, AC026369.1, KRTAP4-1, MARCHF10, PPM1AP1, RP11-379K17.5, PGAM1P7, VN1R5, TRBV29-1, SELENOT, HEPHL1, KRTAP1-5, TTC4P1, CH17-78J1.1, RP11-815I22.1, FGF5, CPA4, ANGPT1, CTC-370J7.1, DPRXP2, KRT8P5, KRTAP5-11, TMPRSS11F, SUSD4,
NAP1L2, XDH, OR2AO1P, TRBV26OR9-2, ADAMTS20, INHBA, MRGPRX3, RP11-241F15.9, MCFD2, STC1, PLOD2, TUBBP8, HTR2C, DUXA, SLC16A9, HIGD1AP18, PLA2G4A, CCND1, BMP2, EPGN, RP11-420C9.1, ODAM, HBZ, CASR, DCBLD2,
ITGB1, MUCL1, CTD-3030D20.1, TAF13, EPDR1, RGMB, FNDC4, LIPF, RP11-411G2.1, CDCP1, ULBP1, SIGLEC6, ZG16B, PPP1R36, MAGEB18, ANXA1, SLC2A2, JKAMP, OXGR1, RP11-748H22.1, AC007563.4, MAGEB6, OR10J6P, SDR42E1P3, RP11-383G10.1,
VN1R51P, CCDC9B, MTCO1P23, HMGN1P11, HAS1, PEX3, AC009238.8, SLC9A7, SEC22B, PDCD1LG2, LUZP4, IL36A, ARSH, TFAP2D, TSLIG3A, TRIM10, HTR1F, KRTAP6-1, AC138472.4, SSTR1, ZMPSTE24, RIPK2, IQCJ, OR5B12, TMEM178B,
ARF4, GRIN1, INTS6P1, DPRX, MOSPD1, C10orf88, NT5E, ULBP2, NAT2, FGF2, RFPL4AL1, IL1B, PIP4P2, Z83313.1, AMTN, HTR7P1, FGF20, RPL31P56, C1QL3, PAPSS2, OPALIN, AC087762.1, RP3-391O22.1, SERINC2, CTC-479C5.6
